Organism: Candida albicans SC5314
Source: Gene Ontology annotations
Aspect: biological process
Evidence codes: IGI genetic interaction

Genes annotated directly (1):
- CHS1 (chitin synthase): acts upstream of or within, IGI with CGD:CAL0004026, CGD:CAL0006283 PMID:8636047

Further genes annotated to more specific terms (7):
GSC1 CDC11 SPR28 CAALFM_C208960CA RGD1 CAALFM_C106700WA SEP7

GO term: cell septum assembly
The assembly and arrangement of a cellular component that is composed of peptidoglycan and often chitin in addition to other materials and usually forms perpendicular to the long axis of a cell or hypha. It grows centripetally from the cell wall to the center of the cell and often functions in the compartmentalization of a cell into two daughter cells.
Identifier: GO:0090529
Synonyms: cell septum assembly involved in cell cycle cytokinesis
Parent terms: is a cellular component assembly; is a cytokinetic process
Child terms with annotated genes: division septum assembly (7)
